# Natural_killer_cell (part 3 of 4)

Organism: Homo sapiens
Source: Enrichr library Jensen TISSUES
Set type: genes or proteins expressed in a tissue or cell type
Resource: http://tissues.jensenlab.org/

Genes, continued:
MRPL4, MRPL40, MRPL41, MRPL42, MRPL43, MRPL44, MRPL45, MRPL47, MRPL48, MRPL49, MRPL50, MRPL52, MRPL53, MRPL54, MRPL55, MRPL57, MRPL58, MRPL9, MRPS10, MRPS11, MRPS14, MRPS15, MRPS16, MRPS17, MRPS18A,
MRPS18B, MRPS2, MRPS21, MRPS22, MRPS23, MRPS24, MRPS25, MRPS26, MRPS27, MRPS28, MRPS30, MRPS31, MRPS33, MRPS34, MRPS35, MRPS5, MRPS7, MRPS9, MRRF, MRTFA, MRTFB, MRTO4, MSANTD3, MSANTD3-TMEFF1, MSANTD4,
MSH2, MSH3, MSH5, MSH6, MSI2, MSL1, MSL3, MSMO1, MSN, MSRA, MSRB1, MST1R, MSTN, MT-ATP6, MT-ATP8, MT-CO1, MT-CO2, MT-CO3, MT-CYB, MT-ND1, MT-ND2, MT-ND3, MT-ND4, MT-ND5, MT-ND6,
MT1E, MT1G, MT1M, MT1X, MT2A, MT4, MTA1, MTA2, MTA3, MTAP, MTARC2, MTCH1, MTCH2, MTCL1, MTCP1, MTDH, MTERF3, MTERF4, MTF2, MTFP1, MTG1, MTHFD1, MTHFD1L, MTHFD2, MTHFR,
MTHFS, MTHFSD, MTIF2, MTIF3, MTM1, MTMR1, MTMR12, MTMR14, MTMR2, MTMR3, MTMR4, MTMR6, MTMR9, MTOR, MTPAP, MTPN, MTR, MTRES1, MTREX, MTRF1L, MTRFR, MTRR, MTSS1, MTSS2, MTUS1,
MTX1, MTX2, MUC19, MUC3A, MUC4, MUCL1, MUS81, MUTYH, MVB12A, MVD, MVK, MVP, MX1, MX2, MXD4, MXI1, MXRA7, MYADM, MYBBP1A, MYBL1, MYBL2, MYBPC1, MYC, MYCBP, MYCBP2,
MYCBPAP, MYD88, MYDGF, MYG1, MYH1, MYH10, MYH11, MYH13, MYH14, MYH2, MYH3, MYH6, MYH7, MYH7B, MYH8, MYH9, MYL10, MYL12A, MYL12B, MYL3, MYL6, MYL6B, MYL9, MYLIP, MYLK,
MYLK2, MYLK3, MYLK4, MYNN, MYO10, MYO15A, MYO18A, MYO18B, MYO19, MYO1A, MYO1C, MYO1D, MYO1E, MYO1F, MYO1G, MYO3B, MYO5A, MYO5B, MYO5C, MYO6, MYO7A, MYO7B, MYO9A, MYO9B, MYOCD,
MYOF, MYOM2, MYRF, MYSM1, MYT1, MZB1, MZT2A, MZT2B, N4BP1, N4BP2L1, N4BP2L2, NAA10, NAA11, NAA15, NAA16, NAA20, NAA25, NAA30, NAA35, NAA38, NAA40, NAA50, NAA60, NAAA, NAALADL2,
NAB2, NABP1, NACA, NACC1, NACC2, NADK, NADK2, NADSYN1, NAE1, NAGA, NAGK, NAGLU, NAGPA, NALF2, NAMPT, NAMPTP1, NANS, NAP1L1, NAP1L4, NAPA, NAPB, NAPG, NAPRT, NARF, NARS1,
NARS2, NASP, NAT1, NAT10, NAT16, NAT9, NAV2, NAXD, NAXE, NBAS, NBEA, NBEAL1, NBEAL2, NBN, NBR1, NCALD, NCAM1, NCAPD2, NCAPD3, NCAPG, NCAPG2, NCAPH, NCBP1, NCBP2, NCBP3,
NCCRP1, NCDN, NCEH1, NCF1, NCF2, NCF4, NCK1, NCK2, NCKAP1, NCKAP1L, NCKIPSD, NCLN, NCOA1, NCOA2, NCOA3, NCOA4, NCOA5, NCOA6, NCOA7, NCOR1, NCOR2, NCR1, NCR3, NCSTN, NDC1,
NDC80, NDE1, NDEL1, NDFIP1, NDOR1, NDRG1, NDRG2, NDRG3, NDRG4, NDUFA1, NDUFA10, NDUFA11, NDUFA12, NDUFA13, NDUFA2, NDUFA3, NDUFA5, NDUFA6, NDUFA7, NDUFA8, NDUFA9, NDUFAB1, NDUFAF2, NDUFAF3, NDUFAF4,
NDUFAF5, NDUFAF7, NDUFB1, NDUFB10, NDUFB11, NDUFB2, NDUFB3, NDUFB4, NDUFB5, NDUFB6, NDUFB7, NDUFB8, NDUFB9, NDUFC1, NDUFC2, NDUFS1, NDUFS2, NDUFS3, NDUFS4, NDUFS5, NDUFS6, NDUFS7, NDUFS8, NDUFV1, NDUFV2,
NDUFV3, NEB, NEBL, NECAB1, NECAP1, NECAP2, NECTIN2, NEDD1, NEDD4, NEDD4L, NEDD8, NEDD9, NEFH, NEFM, NEIL1, NEK2, NEK6, NEK7, NEK9, NELFA, NELFB, NELFCD, NELFE, NEMF, NENF,
NES, NET1, NEU1, NEXN, NF1, NF2, NFAM1, NFASC, NFATC1, NFATC2, NFATC2IP, NFATC3, NFATC4, NFE2L1, NFE2L2, NFIL3, NFKB1, NFKB2, NFKBIA, NFKBIB, NFKBID, NFKBIL1, NFKBIZ, NFRKB, NFS1,
NFU1, NFX1, NFXL1, NFYA, NFYB, NFYC, NGDN, NGLY1, NGRN, NHEJ1, NHERF1, NHERF2, NHERF4, NHLRC2, NHLRC3, NHP2, NHSL2, NIBAN1, NIBAN2, NIBAN3, NID1, NIF3L1, NIFK, NIN, NINL,
NIP7, NIPA2, NIPAL1, NIPAL4, NIPBL, NIPSNAP1, NIPSNAP2, NIPSNAP3A, NIPSNAP3B, NISCH, NIT1, NIT2, NKAIN4, NKAP, NKG7, NKIRAS2, NKRF, NKTR, NLE1, NLGN1, NLK, NLN, NLRC5, NLRP1, NLRP10,
NLRP13, NLRP7, NLRX1, NMB, NMD3, NME1, NME1-NME2, NME3, NME4, NME6, NMI, NMNAT1, NMRAL1, NMRK1, NMT1, NMT2, NNAT, NNT, NOA1, NOAZFP, NOB1, NOC2L, NOC3L, NOC4L, NOL10,
NOL11, NOL12, NOL4L, NOL6, NOL7, NOL8, NOL9, NOLC1, NOM1, NOMO1, NOMO2, NOMO3, NONO, NOP10, NOP14, NOP16, NOP2, NOP53, NOP56, NOP58, NOP9, NOS1AP, NOSIP, NOTCH1, NOTCH2,
NOTCH2NLA, NOTCH3, NOTCH4, NOVA2, NOX1, NOX3, NPC1, NPC1L1, NPC2, NPEPL1, NPEPPS, NPHP3, NPHP4, NPLOC4, NPM1, NPM3, NPPA, NPR1, NPRL2, NPTN, NQO2, NR1D2, NR2C2, NR2C2AP, NR3C1,
NR4A2, NR6A1, NRAS, NRBF2, NRBP1, NRBP2, NRDC, NRDE2, NREP, NRF1, NRGN, NRIP1, NRK, NRM, NRSN2, NRXN3, NSA2, NSD3, NSDHL, NSF, NSFL1C, NSL1, NSMCE1, NSMCE2, NSMCE3,
NSMCE4A, NSMF, NSRP1, NSUN2, NSUN3, NSUN5, NT5C, NT5C1B, NT5C2, NT5C3A, NT5C3B, NT5DC1, NTAN1, NTHL1, NTMT1, NTN1, NTPCR, NTRK1, NTRK2, NTRK3, NUB1, NUBP1, NUBP2, NUBPL, NUCB1,
NUCB2, NUCKS1, NUCLEOLIN, NUDC, NUDCD1, NUDCD2, NUDCD3, NUDT1, NUDT10, NUDT11, NUDT12, NUDT14, NUDT15, NUDT16, NUDT16L1, NUDT18, NUDT19, NUDT2, NUDT21, NUDT3, NUDT4, NUDT5, NUDT9, NUF2, NUFIP2,
NUMA1, NUMB, NUMBL, NUP107, NUP133, NUP153, NUP155, NUP160, NUP188, NUP205, NUP210, NUP210L, NUP214, NUP35, NUP37, NUP42, NUP43, NUP50, NUP54, NUP58, NUP62, NUP85, NUP88, NUP93, NUP98,
NUTF2, NUTM2F, NVL, NWD1, NWD2, NXF1, NXF2, NXPE1, NXPH3, NXT1, NXT2, NYAP1, NYAP2, OARD1, OAS1, OAS2, OAS3, OASL, OAT, OAZ1, OAZ2, OBSCN, OCA2, OCEL1, OCIAD1,
OCIAD2, OCSTAMP, ODAD3, ODC1, ODF2, OFD1, OGA, OGDH, OGDHL, OGFOD1, OGFOD2, OGFR, OGFRL1, OGN, OGT, OLA1, OMA1, OPA1, OPA3, OPTN, OR10G7, OR13C8, OR1B1, OR1M1, OR2AE1,
OR52E4, OR52K1, OR5T3, OR8U1, ORAI1, ORAI3, ORC2, ORC3, ORC4, ORC5, ORMDL1, ORMDL2, ORMDL3, OS9, OSBP, OSBP2, OSBPL10, OSBPL11, OSBPL2, OSBPL3, OSBPL5, OSBPL7, OSBPL8, OSBPL9, OSER1,
OSGEP, OSGIN2, OSTC, OSTF1, OSTM1, OTC, OTOF, OTUB1, OTUB2, OTUD4, OTUD6B, OTULIN, OTULINL, OVOL3, OXA1L, OXCT1, OXCT2, OXR1, OXSM, OXSR1, P2RX1, P2RX2, P2RX5, P2RY6, P2RY8,
P3H1, P3H4, P4HA1, P4HB, P4HTM, PA2G4, PAAF1, PABPC1, PABPC1L, PABPC1L2A, PABPC1L2B, PABPC3, PABPC4, PABPC5, PABPN1, PABPN1L, PACS1, PACS2, PACSIN1, PACSIN2, PADI1, PADI2, PADI4, PAEP, PAF1,
PAFAH1B1, PAFAH1B2, PAFAH1B3, PAFAH2, PAG1, PAGE3, PAGR1, PAICS, PAIP1, PAIP2, PAK1, PAK1IP1, PAK2, PAK3, PAK4, PALB2, PALLD, PALM2AKAP2, PALM3, PAM, PAM16, PAN2, PAN3, PANK2, PANK3,
PANK4, PANX1, PAPLN, PAPOLA, PAPOLB, PAPOLG, PAPSS1, PAPSS2, PAQR4, PAQR6, PARD6B, PARK7, PARL, PARN, PARP1, PARP10, PARP12, PARP16, PARP4, PARP8, PARP9, PARPBP, PARVA, PARVB, PARVG,
PATJ, PATL1, PATZ1, PAX3, PAXBP1, PAXX, PBDC1, PBRM1, PBX2, PBXIP1, PCBD1, PCBD2, PCBP1, PCBP2, PCBP3, PCBP4, PCCA, PCCB, PCDH1, PCDH10, PCDH11X, PCDH12, PCDH18, PCDH7, PCDHAC2,
PCDHB16, PCDHGC4, PCED1B, PCF11, PCGF1, PCGF3, PCGF5, PCID2, PCIF1, PCK1, PCK2, PCLAF, PCLO, PCM1, PCMT1, PCMTD2, PCNA, PCNP, PCNT, PCNX1, PCSK5, PCSK9, PCTP, PCYOX1, PCYOX1L,
PCYT1A, PCYT1B, PCYT2, PDAP1, PDCD10, PDCD11, PDCD2, PDCD2L, PDCD4, PDCD5, PDCD6, PDCD6IP, PDCD7, PDCL2, PDCL3, PDE12, PDE3A, PDE4A, PDE4B, PDE4D, PDE4DIP, PDE5A, PDE6D, PDE7A, PDE8B,
PDGFC, PDGFD, PDGFRA, PDGFRB, PDHA1, PDHA2, PDHB, PDHX, PDIA2, PDIA3, PDIA4, PDIA5, PDIA6, PDK1, PDK3, PDLIM1, PDLIM2, PDLIM5, PDP1, PDPK1, PDPR, PDRG1, PDS5A, PDS5B, PDSS1,
PDXDC1, PDXK, PDXP, PDZD4, PDZD8, PDZD9, PEA15, PEAK3, PEBP1, PECR, PEDS1, PEF1, PEG3, PELI1, PELO, PELP1, PEPD, PER1, PER2, PER3, PES1, PEX10, PEX11B, PEX14, PEX16,
PEX19, PEX2, PEX26, PEX3, PEX5, PF4, PF4V1, PFAS, PFDN1, PFDN2, PFDN4, PFDN5, PFDN6, PFKFB3, PFKFB4, PFKL, PFKM, PFKP, PFN1, PFN2, PFN3, PGAM1, PGAM2, PGAM4, PGAP1,
PGAP2, PGAP3, PGAP6, PGBD2, PGD, PGGHG, PGGT1B, PGK1, PGK2, PGLS, PGM1, PGM2, PGM2L1, PGM5, PGP, PGPEP1, PGRMC1, PGRMC2, PHACTR1, PHACTR2, PHACTR4, PHAX, PHB1, PHB2, PHC1,
PHC2, PHC3, PHF1, PHF10, PHF11, PHF12, PHF14, PHF2, PHF20, PHF21A, PHF23, PHF3, PHF5A, PHF6, PHF8, PHGDH, PHIP, PHKA1, PHKA2, PHKB, PHKG2, PHLDB1, PHLDB2, PHLDB3, PHPT1,
PHRF1, PHTF2, PHYHIP, PHYKPL, PI4K2B, PI4KA, PI4KB, PIANP, PIAS1, PIAS2, PIBF1, PICALM, PIEZO1, PIEZO2, PIGC, PIGF, PIGK, PIGN, PIGP, PIGR, PIGS, PIGT, PIGU, PIGV, PIGX,
PIH1D1, PIK3AP1, PIK3C2A, PIK3C3, PIK3CA, PIK3CB, PIK3CD, PIK3CG, PIK3IP1, PIK3R1, PIK3R2, PIK3R3, PIK3R4, PIK3R5, PIKFYVE, PILRA, PILRB, PIM1, PIM2, PIN1, PIN4, PIP, PIP4K2A, PIP4K2B, PIP4K2C,
PIP4P1, PIP4P2, PIP5K1A, PIP5K1B, PIP5K1C, PIPOX, PISD, PITHD1, PITPNA, PITPNB, PITPNC1, PITPNM1, PITRM1, PIWIL1, PIWIL4, PJA1, PJA2, PJVK, PKD1, PKHD1L1, PKIB, PKLR, PKM, PKN1, PKN2,
PKN3, PKP1, PKP3, PKP4, PLA1A, PLA2G2C, PLA2G3, PLA2G4A, PLA2G4D, PLAA, PLAAT3, PLAAT4, PLAC8, PLAUR, PLBD1, PLBD2, PLCB1, PLCB2, PLCB3, PLCD1, PLCD3, PLCG1, PLCG2, PLCH1, PLCL2,
PLCXD1, PLCXD2, PLD2, PLD3, PLD4, PLD6, PLEC, PLEK, PLEK2, PLEKHA1, PLEKHA2, PLEKHA3, PLEKHA7, PLEKHB2, PLEKHF1, PLEKHF2, PLEKHG2, PLEKHG3, PLEKHG4, PLEKHG5, PLEKHG6, PLEKHH2, PLEKHH3, PLEKHJ1, PLEKHM1,
PLEKHM2, PLEKHO1, PLEKHO2, PLGRKT, PLIN2, PLIN3, PLOD1, PLOD3, PLP1, PLP2, PLPBP, PLPP7, PLPPR2, PLRG1, PLS1, PLS3, PLSCR1, PLSCR3, PLTP, PLXNB2, PLXNC1, PLXND1, PM20D2, PMAIP1, PMF1,
PML, PMM1, PMM2, PMPCA, PMPCB, PMS1, PMS2, PMVK, PNISR, PNKD, PNKP, PNMA1, PNMA2, PNN, PNO1, PNP, PNPLA3, PNPLA6, PNPLA8, PNPO, PNPT1, PNRC1, PNRC2, POC1B, POF1B,
POFUT1, POFUT2, POFUT3, POGK, POGLUT1, POGLUT2, POGLUT3, POGZ, POLA2, POLB, POLD1, POLD2, POLD3, POLD4, POLDIP3, POLE, POLE3, POLE4, POLG, POLL, POLR1A, POLR1B, POLR1C, POLR1D, POLR1E,
POLR1F, POLR1G, POLR2A, POLR2B, POLR2C, POLR2D, POLR2E, POLR2F, POLR2G, POLR2H, POLR2I, POLR2J, POLR2J3, POLR2K, POLR2L, POLR3A, POLR3C, POLR3E, POLR3GL, POLR3H, POLR3K, POLRMT, POM121, POM121C, POMP,
POMT2, POMZP3, PON2, POP1, POP4, POP5, POP7, POPDC1, POR, POSTN, POT1, POTEB, POTEC, POTEF, POTEG, POTEH, POTEI, POTEJ, POTEM, POU2AF1, POU2F1, POU2F2, POU2F3, POU6F2, PP2D1,
PPA1, PPA2, PPAN-P2RY11, PPARA, PPARD, PPAT, PPBP, PPCDC, PPCS, PPDPF, PPFIA1, PPFIA2, PPFIA4, PPFIBP1, PPHLN1, PPIA, PPIAL4C, PPIAL4G, PPIB, PPIC, PPID, PPIE, PPIF, PPIG, PPIH,
PPIL1, PPIL2, PPIL3, PPIL4, PPIP5K1, PPIP5K2, PPL, PPM1A, PPM1B, PPM1D, PPM1F, PPM1G, PPM1K, PPM1M, PPM1N, PPME1, PPOX, PPP1CA, PPP1CB, PPP1CC, PPP1R10, PPP1R11, PPP1R12A, PPP1R12B, PPP1R12C,
PPP1R13B, PPP1R14A, PPP1R14B, PPP1R15A, PPP1R16B, PPP1R18, PPP1R2, PPP1R21, PPP1R3B, PPP1R3D, PPP1R7, PPP1R8, PPP1R9A, PPP2CA, PPP2CB, PPP2R1A, PPP2R1B, PPP2R2A, PPP2R2B, PPP2R2C, PPP2R2D, PPP2R3A, PPP2R3C, PPP2R5A, PPP2R5B,
PPP2R5C, PPP2R5D, PPP2R5E, PPP3CA, PPP3CB, PPP3CC, PPP3R1, PPP4C, PPP4R1, PPP4R2, PPP4R3A, PPP4R3B, PPP5C, PPP5D1P, PPP6C, PPP6R1, PPP6R2, PPP6R3, PPRC1, PPT1, PPT2, PPTC7, PPWD1, PQBP1, PRADC1,
PRAF2, PRAG1, PRAM1, PRCC, PRCP, PRDM1, PRDM15, PRDM4, PRDX1, PRDX2, PRDX3, PRDX4, PRDX5, PRDX6, PREB, PRELID1, PRELID3B, PREP, PREPL, PREX1, PRF1, PRG2, PRICKLE1, PRICKLE2, PRICKLE4,
PRIM1, PRIMPOL, PRKAA1, PRKAA2, PRKAB1, PRKACA, PRKACB, PRKACG, PRKAG1, PRKAG2, PRKAR1A, PRKAR1B, PRKAR2A, PRKAR2B, PRKCA, PRKCB, PRKCD, PRKCE, PRKCG, PRKCH, PRKCI, PRKCQ, PRKCSH, PRKD1, PRKD2,
PRKD3, PRKG1, PRKG2, PRKRA, PRKRIP1, PRKX, PRMT1, PRMT2, PRMT5, PRMT8, PRMT9, PRNP, PRORP, PROS1, PROSER2, PROSER3, PRP4K, PRPF18, PRPF19, PRPF3, PRPF31, PRPF38A, PRPF38B, PRPF39, PRPF4,
PRPF40A, PRPF6, PRPF8, PRPH, PRPS1, PRPS1L1, PRPS2, PRPSAP1, PRPSAP2, PRR12, PRR13, PRR14, PRR14L, PRR5, PRR5L, PRRC1, PRRC2A, PRRC2B, PRRC2C, PRRG1, PRRT3, PRRX2, PRSS1, PRSS12, PRSS23,
PRSS3, PRSS48, PRSS54, PRTFDC1, PRTN3, PRUNE1, PRXL2B, PSAP, PSAT1, PSD4, PSEN1, PSENEN, PSIP1, PSMA1, PSMA2, PSMA3, PSMA4, PSMA5, PSMA6, PSMA7, PSMA8, PSMB1, PSMB10, PSMB11, PSMB2,
PSMB3, PSMB4, PSMB5, PSMB6, PSMB7, PSMB8, PSMB9, PSMC1, PSMC2, PSMC3, PSMC4, PSMC5, PSMC6, PSMD1, PSMD10, PSMD11, PSMD12, PSMD13, PSMD14, PSMD2, PSMD3, PSMD4, PSMD5, PSMD6, PSMD7,
PSMD8, PSMD9, PSME1, PSME2, PSME3, PSME3IP1, PSME4, PSMF1, PSMG1, PSMG2, PSMG3, PSMG4, PSPC1, PSPH, PSTK, PSTPIP1, PSTPIP2, PTAR1, PTBP1, PTBP2, PTBP3, PTCD1, PTCD3, PTCH1, PTDSS1,
PTEN, PTER, PTGDR, PTGDS, PTGER2, PTGER4, PTGES2, PTGES3, PTGES3L-AARSD1, PTGR1, PTGR3, PTGS1, PTGS2, PTK2, PTK2B, PTK6, PTMA, PTMS, PTOV1, PTP4A1, PTP4A2, PTPA, PTPMT1, PTPN1, PTPN11,
PTPN12, PTPN18, PTPN2, PTPN22, PTPN23, PTPN4, PTPN6, PTPN7, PTPN9, PTPRA, PTPRB, PTPRC, PTPRCAP, PTPRE, PTPRF, PTPRJ, PTPRK, PTPRQ, PTPRT, PTRH1, PTRH2, PTRHD1, PTS, PTTG1IP, PUDP,
PUF60, PUM1, PUM2, PUM3, PURA, PURB, PUS1, PUS7, PVR, PWP1, PWP2, PWWP3B, PXDNL, PXK, PXMP2, PXN, PYCARD, PYCR1, PYCR2, PYCR3, PYGB, PYGL, PYGM, PYGO1, PYGO2,
PYHIN1, PYM1, PYROXD1, PYROXD2, Q4VWZ7, QARS, QDPR, QKI, QNG1, QRICH1, QRICH2, QSOX1, QSOX2, QTRT1, R3HCC1, R3HDM1, R3HDM2, R3HDM4, RAB10, RAB11A, RAB11B, RAB11FIP1, RAB11FIP2, RAB11FIP5, RAB13,
RAB14, RAB15, RAB18, RAB19, RAB1A, RAB1B, RAB21, RAB22A, RAB23, RAB24, RAB25, RAB27A, RAB27B, RAB28, RAB29, RAB2A, RAB2B, RAB30, RAB31, RAB32, RAB33A, RAB33B, RAB35, RAB37, RAB38,
RAB39B, RAB3A, RAB3B, RAB3C, RAB3D, RAB3GAP1, RAB3GAP2, RAB3IL1, RAB43, RAB4A, RAB4B, RAB4BP, RAB5A, RAB5B, RAB5C, RAB5IF, RAB6A, RAB6B, RAB6C, RAB7A, RAB8A, RAB8B, RAB9A, RAB9B, RABAC1,
RABEP1, RABEP2, RABEPK, RABGAP1, RABGAP1L, RABGGTA, RABGGTB, RABIF, RABL2A, RABL2B, RABL3, RABL6, RAC1, RAC2, RAC3, RACK1, RAD1, RAD17, RAD21, RAD21L1, RAD23A, RAD23B, RAD50, RAD51B, RAD51C,
RAD52, RAD54L, RAD54L2, RAD9A, RAE1, RAF1, RAI1, RAI14, RALA, RALB, RALBP1, RALGAPA1, RALGAPA2, RALGAPB, RALGDS, RALY, RALYL, RAMAC, RAMP1, RAN, RANBP1, RANBP10, RANBP2, RANBP3, RANBP6,
RANBP9, RANGAP1, RANGRF, RAP1A, RAP1B, RAP1GAP, RAP1GAP2, RAP1GDS1, RAP2A, RAP2B, RAP2C, RAPGEF1, RAPGEF3, RAPH1, RARRES2, RARS1, RARS2, RASA1, RASA2, RASA3, RASA4, RASAL1, RASAL2, RASAL3, RASEF,
RASGRF1, RASGRP1, RASGRP2, RASSF1, RASSF2, RASSF3, RASSF4, RASSF5, RAVER1, RB1, RB1CC1, RBAK, RBBP4, RBBP5, RBBP6, RBBP7, RBBP8NL, RBBP9, RBCK1, RBFOX2, RBIS, RBKS, RBL1, RBL2, RBM10,
RBM12, RBM12B, RBM14, RBM15, RBM15B, RBM17, RBM19, RBM20, RBM22, RBM23, RBM24, RBM25, RBM26, RBM27, RBM28, RBM3, RBM33, RBM34, RBM38, RBM39, RBM42, RBM45, RBM48, RBM4B, RBM5,
RBM6, RBM7, RBM8A, RBMS1, RBMS3, RBMX, RBMX2, RBMXL1, RBMXL2, RBMXL3, RBP3, RBPJ, RBSN, RC3H1, RCAN1, RCBTB1, RCBTB2, RCC1, RCC1L, RCC2, RCHY1, RCL1, RCN1, RCN2, RCOR1,
RCOR2, RCOR3, RCSD1, RDH11, RDH12, RDH13, RDH14, RDX, REC114, RECQL, REEP3, REEP4, REEP5, REEP6, REG3G, REL, RELA, RELN, REM1, RENBP, REPIN1, REPS1, REPS2, RER1, RERE,
RERG, RESF1, REST, RETN, RETREG2, RETREG3, RETSAT, REV1, REV3L, REX1BD, REXO2, REXO4, RFC1, RFC2, RFC3, RFC4, RFC5, RFFL, RFK, RFLNB, RFTN1, RFTN2, RFX1, RFX5, RFX7,
RFXANK, RGCC, RGL1, RGP1, RGPD1, RGPD2, RGPD3, RGPD4, RGPD5, RGPD6, RGPD8, RGS1, RGS10, RGS14, RGS18, RGS19, RGS2, RGS22, RGS3, RGS6, RHBDD2, RHBDD3, RHBDF2, RHCE, RHD,
RHEB, RHNO1, RHOA, RHOB, RHOBTB1, RHOBTB2, RHOC, RHOF, RHOG, RHOH, RHOJ, RHOQ, RHOT1, RHOT2, RHOU, RHOV, RIBC1, RIC8A, RIC8B, RICTOR, RIDA, RIF1, RIGI, RILPL1, RILPL2,
RIMBP2, RIMBP3, RIMBP3B, RIMBP3C, RIMOC1, RIMS1, RIN1, RIN3, RING1, RINL, RINT1, RIOK3, RIOX2, RIPK1, RIPK2, RIPK3, RIPOR1, RIPOR2, RIPOR3, RIT1, RIT2, RMC1, RMDN1, RMDN3, RMND5A,
RMND5B, RNASE2, RNASE3, RNASE6, RNASEH1, RNASEH2A, RNASEH2B, RNASEH2C, RNASEK-C17orf49, RNASEL, RNF10, RNF103, RNF11, RNF111, RNF113A, RNF113B, RNF114, RNF115, RNF123, RNF125, RNF126, RNF13, RNF130, RNF135, RNF138,
RNF139, RNF144A, RNF149, RNF167, RNF169, RNF17, RNF170, RNF181, RNF185, RNF187, RNF19A, RNF19B, RNF2, RNF20, RNF207, RNF213, RNF214, RNF25, RNF31, RNF34, RNF38, RNF4, RNF40, RNF41, RNF44,
RNF5, RNF6, RNF7, RNGTT, RNH1, RNMT, RNPC3, RNPEP, RNPEPL1, RNPS1, RO60, ROBO1, ROBO3, ROCK1, ROCK2, ROMO1, RORA, ROS1, RP1-241P17, RP2, RP9, RPA1, RPA2, RPA3, RPAIN,
RPAP1, RPAP2, RPAP3, RPE, RPF1, RPF2, RPGRIP1, RPGRIP1L, RPH3AL, RPIA, RPL10, RPL10A, RPL10L, RPL11, RPL12, RPL13, RPL13A, RPL14, RPL15, RPL17-C18orf32, RPL18, RPL18A, RPL19, RPL21, RPL22,
RPL22L1, RPL23, RPL23A, RPL24, RPL26, RPL26L1, RPL27, RPL27A, RPL28, RPL29, RPL3, RPL30, RPL31, RPL32, RPL34, RPL35, RPL35A, RPL36, RPL36A, RPL36AL, RPL37, RPL37A, RPL38, RPL39, RPL3L,
RPL4, RPL41, RPL5, RPL6, RPL7, RPL7A, RPL7L1, RPL8, RPL9, RPLP0, RPLP1, RPLP2, RPN1, RPN2, RPP14, RPP25, RPP25L, RPP30, RPP40, RPRD1A, RPRD1B, RPRD2, RPS10, RPS11, RPS12,
RPS13, RPS14, RPS15, RPS15A, RPS16, RPS17, RPS18, RPS19, RPS19BP1, RPS2, RPS20, RPS21, RPS23, RPS24, RPS25, RPS26, RPS27, RPS27A, RPS27L, RPS28, RPS29, RPS3, RPS3A, RPS4X, RPS4Y1,
RPS4Y2, RPS5, RPS6, RPS6KA1, RPS6KA2, RPS6KA3, RPS6KA4, RPS6KA5, RPS6KA6, RPS6KB1, RPS6KB2, RPS7, RPS8, RPS9, RPSA, RPSA2, RPTOR, RPUSD2, RPUSD3, RRAGA, RRAGB, RRAGC, RRAGD, RRAS, RRAS2,
RRBP1, RRM1, RRM2, RRM2B, RRN3, RRP1, RRP12, RRP15, RRP1B, RRP36, RRP7A, RRP8, RRP9, RRS1, RSAD1, RSBN1, RSBN1L, RSF1, RSL1D1, RSL24D1, RSPH1, RSPH10B, RSPH10B2, RSPH4A, RSPH6A,
RSPO2, RSPRY1, RSRC2, RSRP1, RSU1, RTBDN, RTCA, RTCB, RTF1, RTF2, RTKN, RTL5, RTL6, RTN1, RTN3, RTN4, RTN4IP1, RTP4, RTRAF, RUBCN, RUFY1, RUFY2, RUFY3, RUNX1, RUNX2,
RUNX3, RUSC1, RUSC2, RUVBL1, RUVBL2, RWDD1, RWDD3, RWDD4, RXRA, RXRB, RXYLT1, RYBP, RYK, RYR1, RYR2, RYR3, S100A10, S100A11, S100A12, S100A14, S100A4, S100A5, S100A6, S100A8, S100A9,
S100B, S100P, S100PBP, S1PR1, S1PR5, SAA1, SAAL1, SACK1B, SACK1H, SACM1L, SACS, SAE1, SAFB, SAFB2, SAG, SAMD1, SAMD10, SAMD11, SAMD9, SAMD9L, SAMHD1, SAMM50, SAMSN1, SANBR, SAP130,
SAP18, SAP30BP, SAP30L, SAPCD1, SAR1A, SAR1B, SARAF, SARDH, SARNP, SARS1, SARS2, SART1, SART3, SASH3, SAT1, SAT2, SATB1, SATB2, SATL1, SAXO6, SBDS, SBF1, SBF2, SBNO1, SBNO2,
SCAF1, SCAF11, SCAF4, SCAF8, SCAI, SCAMP2, SCAMP3, SCAMP4, SCAND3, SCAP, SCAPER, SCARA5, SCARB2, SCARF2, SCCPDH, SCD, SCD5, SCEL, SCFD1, SCFD2, SCG5, SCGB1C1, SCGB1D2, SCGB2A2, SCLT1,
SCLY, SCML1, SCN10A, SCN1B, SCNM1, SCO1, SCO2, SCOC, SCP2, SCP2D1, SCPEP1, SCRIB, SCRN1, SCRN2, SCRN3, SCYL1, SCYL2, SCYL3, SDAD1, SDCBP, SDCCAG8, SDE2, SDF2, SDF2L1, SDF4,
SDHA, SDHAF1, SDHAF4, SDHB, SDHC, SDHD, SDK2, SDR39U1, SEBOX, SEC11A, SEC11C, SEC13, SEC14L1, SEC14L3, SEC14L6, SEC16A, SEC16B, SEC22A, SEC23A, SEC23B, SEC23IP, SEC24A, SEC24B, SEC24C, SEC24D,
SEC31A, SEC31B, SEC61A1, SEC61A2, SEC61B, SEC61G, SEC62, SEC63, SECISBP2, SECISBP2L, SECTM1, SEH1L, SEL1L, SEL1L3, SELENOF, SELENOH, SELENOI, SELENOK, SELENOO, SELENOS, SELENOT, SELENOW, SELL, SELP, SELPLG,
SEM1, SEMA3F, SEMA3G, SEMA4A, SEMA4B, SEMA4C, SEMA4D, SEMA4F, SEMG1, SEMG2, SENP1, SENP3, SENP5, SENP6, SENP7, SEPHS1, SEPHS2, SEPSECS, SEPTIN1, SEPTIN10, SEPTIN11, SEPTIN14, SEPTIN2, SEPTIN4, SEPTIN5,
SEPTIN6, SEPTIN7, SEPTIN8, SEPTIN9, SERBP1, SERF1A, SERF1B, SERF2, SERHL2, SERINC1, SERINC3, SERP1, SERP2, SERPINA1, SERPINB1, SERPINB10, SERPINB12, SERPINB2, SERPINB3, SERPINB4, SERPINB6, SERPINB8, SERPINB9, SERPINC1, SERPINH1
